Organism: Homo sapiens
Source: ChEA3, ARCHS4 co-expression library
Content: the 300 genes whose expression follows the factor's most closely across public RNA-seq samples

Co-expressed genes (300):
L1TD1 CRIPTO VRTN TERF1 DNMT3B USP44 TRIM71 PHC1 NANOG LIN28A POLR3G ABHD12B ZSCAN10 SEPHS1 CNMD PRDM14 DPPA4 NR6A1 APELA HHLA1 C13orf42 SINHCAF CYP2S1 SLC7A3 SALL4
RBPMS2 CLDN6 SLC16A1 AASS EPHA1 NPM1 SNRPN SEMA6A MSH2 VASH2 UGP2 SALL2 CECR2 POU5F1 HELLS JARID2 CD24 TENT5B NASP FZD7 NLGN4X RPL39L PODXL LRRK1 PAICS
CRIPTO3 JADE1 AK4 TCF7L1 ANKRD18CP G3BP1 IDH1 LDHB HMGB3 IGF2BP3 PSIP1 GPR176 IGF2BP1 GPC4 BEND3 LIN28B GLB1L3 TRIML2 HLA-DPB2 VSIG10 HSP90AB1 SKIL ARID3B ZIC2 KNOP1
DNMT3A SET LRRN1 GULP1 NLN RRAS2 PSAT1 XRCC5 LARP7 KLRG2 SSB NLRP2 LSM12 CLN8 EIF4E BNIP3P17 LOC102724560 ERVMER34-1 GINS1 HSPD1 GJC1 BCAT1 ROR1 ADAMTS19 FOXD3
CXADR LARGE2 ESRP1 ZIC5 ZIC3 DNMT3L WDHD1 PHC1P1 NANOGP8 PRDX1 RAN RCC2 ZNF121 SKA3 ZNF826P ZNF589 MTA3 MSH6 PAWR ZNF732 MAD2L1 ZNF649 ZNF90 ANOS1 GLDC
PDHB SNRPD1 B3GNT7 ZNF850 FRAS1 LRAT H2AZ1 ACVR2B TIMCC CDC123 CCNC ABRACL NUDT15 GABRB3 DPPA2 CHEK1 NKX1-2 NAE1 PPAT MRS2 TEAD2 SUMO1 SLIRP PSMA2 SNRPF
CEBPZ HESX1 HNRNPA1 KLHDC7A SMPDL3B ZNF93 TET1 DNAJC15 USP28 ZNF281 MCM3 NLRP7 DCPH1 GCNT2 ELOVL6 DCAF13 FOXI3 CDC25A BAG4 CHEK2 TMEM167A ENAH FAM124A DGKK PIF1
ZNF738 QSER1 WDR12 DNA2 TRIM6 SUPT16H PPP1R9B HAUS1 HES3 PSMB5 EEF1E1 MIS18A CHST4 KHDC1L CDC6 PSMA3 MRPL42 ALDH7A1 SMARCC1 DCP2 CSE1L HMGB1 FGFR1 ADH5 GRID2
RRP15 HDAC2 TMX1 BUB1B ILF2 SFRP1 SSBP1 MDN1 UNG NAA15 MFAP2 EPHX3 ZNF814 AKIRIN1 POU5F1B IPO5 ADSL PDCL3 PARPBP GRTP1 HTR7 NUCLEOLIN MAD2L2 LARS1 GJA1
DNAJA2 TSR1 ADD2 SDF4 WWC2 PAK1IP1 AP1M2 ORC1 PRDX3 PRPF40A VRK1 F11R THRAP3 UGT3A2 RPP30 SYT6 FBRS NUP35 GINS4 CCNB1 GTF2E1 SRSF3 CHD3 ANP32E ZNF532
DHX33 TLE5 HNRNPA2B1 LYPLA1 TGIF1 PTMA MRPS9 MRPL3 SRP9 GRINA AIF1L FLVCR1 BUB1 FGF4 TARS1 CRYGEP DFFA ZWILCH ALPG MORF4L1 TPTEP1 CGNL1 RAB5C GET1P1 CDCA7L
DLGAP5 PHGDH HSPE1 TEAD4 TMEM170A CHPF2 MYH10 SRSF10 MTF2 AGPAT3 FBN3 AKT1 DSCC1 NFE2L3 SUMO2 TGIF2 LRP10 OIP5 RASL11B EHBP1L1 NUP43 MAK16 PSMD11 TLN1 KLHL23

Transcription factor: ZFP42 (ZFP42 zinc finger protein)
